Posterior foregut cell, Intestine
Homo sapiens, CellMarker 2.0

Cell Ontology: CL:0000719
Papers: Single-Cell RNA-Seq Reveals that CD9 Is a Negative Marker of Glucose-Responsive Pancreatic β-like Cells Derived from Human Pluripotent Stem Cells. Stem cell reports 2020 (PMID 33096048)
Tissue: Intestine
Condition: normal

Marker genes (2):
- PDX1 (pancreatic and duodenal homeobox 1): experiment (PMID 33096048)
- SOX9 (SRY-box transcription factor 9): experiment (PMID 33096048)
